Hematopoietic HL-60 BTO:0000738 HL60 NCI60
Homo sapiens, Enrichr library ProteomicsDB 2020

Set type: proteins with high abundance in a cell line or tissue by mass spectrometry
Resource: https://www.proteomicsdb.org/

Genes (186):
ATP6V0D2, REST, UPP1, CALR, PYCARD, ZBTB2, TIMP2, CEP76, SDCBP, S100B, UBE2A, FBXO11, AP5S1, TIMP3, TDRD7, RUNX1, MAT2A, BARD1, TRERF1, SRSF3, GTF2IRD1, ABRACL, LMTK2, C9orf40, OSBPL1A,
FCER1G, CENPS, ARMC9, ELANE, ITGB8, GON4L, STARD13, PRG2, TNRC18, HMGN5, BCOR, POLR2I, IRF2BP2, PDRG1, AASDHPPT, TPCN1, LCP1, CLSPN, CAPZA1, CDK2, CORO1A, TRIM72, NCAPH2, AKT3, MAP7D2,
SERGEF, SREBF2, CARD9, KPNA4, PPT2, ANKS1A, FRMD6, RPS6KA5, TIMM13, TBX3, LAMA1, ECM1, POLI, RGL2, PHF12, STMN1, SRGN, EPN1, FARP2, SARM1, KIAA0930, MSRB3, EVI5, DUT, RCCD1,
NDUFA5, CLEC11A, SHQ1, RBBP4, POLR1H, DYNC2H1, MANSC1, HSP90AA4P, SKA1, POLE3, EIF2S3, TRMT13, GSTO1, CSPP1, TMSB4X, BIRC5, SRSF2, GDF15, ACTR3, LRRK1, RBBP7, NDEL1, PXK, EPC1, CLIC1,
TTC21B, PEBP1, TFAP2A, MED31, BOLA2B, DOT1L, SCIN, HNRNPA3, PYROXD1, FAAP100, POMP, CUEDC2, PLXNA2, EIF5A2, RNASEH2C, ANK2, KDM6A, ESD, TAF5L, NUCB2, HMGB1, ARHGEF40, ITPKB, MPO, NSMAF,
LZTS1, TXNL1, SNX14, ZC3HAV1L, DCLK1, PTMA, ASRGL1, HNRNPA1, CAT, SIK2, TXN2, OTUD7B, AZU1, TOPBP1, ANKRD39, ARHGDIA, CASZ1, SNRPF, ARHGAP39, GPNMB, NCOA4, EIF4H, POLE4, PKLR, EPB41L3,
SLFN11, OTUD5, YWHAB, MPLKIP, GEMIN7, PHF21A, MEA1, VAT1, MZT1, RPS27A, LRRC58, GPS2, PGAM1, ZNF280C, YBX1, LATS1, ATG13, MAFF, ARHGDIB, FBXO45, DMXL2, MIMS2, LARP6, ADAT1, USP40,
MYO10, ARPC3, ZNF516, CAMK1, WDTC1, ARHGEF11, GMNN, FMN1, TRIM14, TFDP1, TNRC6C
